Organism: Mus musculus
Source: miEAA, miRBase Seed family mature

microRNAs (1):
- mmu-miR-6997-5p

microRNA set: AACAGGC
